Organism: Mus musculus
Source: miEAA, GO Annotations indirect mature

microRNAs (3):
- mmu-miR-26a-5p
- mmu-miR-150-5p
- mmu-miR-210-3p

microRNA set: immature T cell proliferation in thymus (GO:0033080)
